# negative regulation of protein localization to chromosome, telomeric region

Organism: Canis lupus familiaris
Source: Gene Ontology annotations
Aspect: biological process
Evidence codes: IEA electronic annotation

Any process that stops, prevents or reduces the frequency, rate or extent of protein localization to chromosome, telomeric region.

Genes annotated directly (1):
- MACROH2A1 (macroH2A.1 histone): involved in, IEA

Identifier: GO:1904815
Synonyms: down regulation of protein localisation to chromosome, telomeric region; down regulation of protein localization to chromosome, telomeric region; down regulation of protein localization to telomere; down-regulation of protein localisation to chromosome, telomeric region; down-regulation of protein localization to chromosome, telomeric region; down-regulation of protein localization to telomere
Parent terms: is a negative regulation of protein localization; is a regulation of protein localization to chromosome, telomeric region
Regulates: negatively regulates protein localization to chromosome, telomeric region
